negative regulation of MDA-5 signaling pathway
Bos taurus, Gene Ontology annotations

Any process that stops, prevents, or reduces the frequency, rate or extent of the series of the MDA-5 signaling pathway.

Identifier: GO:0039534
Synonyms: negative regulation of IFIH1 signaling pathway; negative regulation of MDA-5 signalling pathway; negative regulation of MDA5 signaling pathway; negative regulation of melanoma differentiation-associated gene 5 signaling pathway
Parent terms: is a negative regulation of cytoplasmic pattern recognition receptor signaling pathway; is a regulation of MDA-5 signaling pathway
Regulates: negatively regulates MDA-5 signaling pathway
Aspect: biological process
Evidence codes: IEA electronic annotation; ISS sequence or structural similarity

Genes annotated directly (3):
- C1QBP (complement C1q binding protein): involved in, ISS; IEA
- DHX58 (DExH-box helicase 58): involved in, IEA
- TKFC (triokinase and FMN cyclase): involved in, IEA; ISS
